histone H2B acetyltransferase activity
Gallus gallus, Gene Ontology annotations

Catalysis of the reaction: acetyl-CoA + histone H2B L-lysine = CoA + histone H2B N6-acetyl-L-lysine.

Identifier: GO:0044013
Synonyms: H2B histone acetylase activity; H2B histone acetyltransferase activity; H2B histone lysine N-acetyltransferase activity
Parent terms: is a histone acetyltransferase activity
Aspect: molecular function
Evidence codes: IEA electronic annotation

Genes annotated directly (2):
- EP300 (E1A binding protein p300): enables, IEA
- ATF2 (activating transcription factor 2): enables, IEA
